Organism: Bos taurus
Source: Gene Ontology annotations
Aspect: biological process
Evidence codes: IBA biological aspect of ancestor; IDA direct assay; IEA electronic annotation; IMP mutant phenotype; ISS sequence or structural similarity

Genes annotated directly (11):
- CHGA (chromogranin A): involved in, IDA PMID:10753865; IDA PMID:15723172; IEA
- MPEG1 (macrophage expressed 1): involved in, ISS; IEA
- LBP (lipopolysaccharide binding protein): involved in, IBA; IEA
- LOC514978 (lipopolysaccharide-binding protein): involved in, IBA; IEA
- DEFB1 (beta-defensin 1): involved in, ISS
- HMGB2 (high mobility group box 2): involved in, ISS; IEA
- UMOD (uromodulin): involved in, IEA; ISS
- RNASE6 (ribonuclease A family member 6): involved in, IBA; IEA
- LYPD8 (LY6/PLAUR domain containing 8): involved in, ISS; IBA
- CATHL1 (cathelicidin 1): involved in, IMP PMID:16041021; IBA
- MR1 (major histocompatibility complex, class I-related): involved in, ISS

Genes annotated directly: involved in, IEA (23):
- A0AAF6YHR7
- ADGRB1 (adhesion G protein-coupled receptor B1)
- BPIFC (BPI fold containing family C)
- CASP1 (caspase 1)
- CST11 (cystatin 11)
- DEFB114 (defensin beta 114)
- DEFB119 (defensin beta 119)
- DROSHA (drosha ribonuclease III)
- GSDMD (gasdermin D)
- H2BC11 (H2B clustered histone 11)
- IL12B (interleukin 12B)
- IL17A (interleukin 17A)
- IL23A (interleukin 23 subunit alpha)
- LCE3C (late cornified envelope 3C)
- NFKBIZ (NFKB inhibitor zeta)
- NOD1 (nucleotide binding oligomerization domain containing 1)
- PRKD1 (protein kinase D1)
- PYCARD (PYD and CARD domain containing)
- ROMO1 (reactive oxygen species modulator 1)
- RPL30 (ribosomal protein L30)
- SSC5D (scavenger receptor cysteine rich family member with 5 domains)
- TFEB (transcription factor EB)
- TLR9 (toll like receptor 9)

Genes annotated directly: involved in, IBA (21):
- A0A3Q1M914
- ARHGEF40 (Rho guanine nucleotide exchange factor 40)
- BPI (bactericidal permeability increasing protein)
- CAMP (cathelicidin antimicrobial peptide)
- CATHL2 (cathelicidin 2)
- CATHL4 (cathelicidin 4)
- CATHL5 (cathelicidin 5)
- CATHL6 (cathelicidin 6)
- E1BG16
- G8JKZ9
- LALBA (lactalbumin alpha)
- LOC281287 (lysozyme 1)
- LOC781146 (lysozyme)
- LOC781349 (lysozyme (renal amyloidosis))
- LOC783267 (ribonuclease 7)
- LYSB (intestinal lysozyme)
- LYZ (lysozyme)
- LYZ1
- LYZ2 (lysozyme C-2)
- LYZ3 (lysozyme 3)
- TLR4 (toll like receptor 4)

Further genes annotated to more specific terms (2):
ELANE, TREM1

GO term: defense response to Gram-negative bacterium
Reactions triggered in response to the presence of a Gram-negative bacterium that act to protect the cell or organism.
Identifier: GO:0050829
Synonyms: defence response to Gram-negative bacteria; defence response to Gram-negative bacterium; defense response to Gram-negative bacteria
Parent terms: is a defense response to bacterium
Child terms with annotated genes: biosynthetic process of antibacterial peptides active against Gram-negative bacteria (1); neutrophil-mediated killing of gram-negative bacterium (2)
